Set: PMC2651818__F3
Species: Homo sapiens
Database: Harmonizome dataset PFOCR Pathway Figure Associations 2024
Description: Activity motifs reveal principles of timing in transcriptional control of the yeast metabolic network (Pathway Figure Optical Character Recognition, )
Study: PMC2651818
Link: https://pfocr.wikipathways.org/figures/PMC2651818__F3.html
Set type: pathway
Association: protein-pathway associations extracted from figures in published literature
Measurement: association by literature curation

Genes (7):
- FBP1 (fructose-bisphosphatase 1)
- GPD1 (glycerol-3-phosphate dehydrogenase 1)
- GPD2 (glycerol-3-phosphate dehydrogenase 2)
- GPN2 (GPN-loop GTPase 2)
- GPN3 (GPN-loop GTPase 3)
- PGK1 (phosphoglycerate kinase 1)
- TPI1 (triosephosphate isomerase 1)
